GO term: serine-type endopeptidase inhibitor activity
Species: Rattus norvegicus
Database: Gene Ontology annotations
Description: Binds to and stops, prevents or reduces the activity of a serine-type endopeptidase.
Identifier: GO:0004867
Parent terms: is a endopeptidase inhibitor activity
Aspect: molecular function
Evidence codes: IBA biological aspect of ancestor; IDA direct assay; IEA electronic annotation; IMP mutant phenotype; ISO sequence orthology; ISS sequence or structural similarity; NAS non-traceable author statement; TAS traceable author statement

Genes annotated directly (18):
- Spink5 (serine peptidase inhibitor, Kazal type 5): enables, IBA; IEA; ISO
- Wfdc15b (WAP four-disulfide core domain 15B): enables, TAS PMID:15060002; IBA
- Ambp (alpha-1-microglobulin/bikunin precursor): enables, IDA PMID:11307954; IEA; IBA; ISO
- Spint1 (serine peptidase inhibitor, Kunitz type 1): enables, IMP PMID:18048349; IEA; IBA
- Serpini2 (serpin family I member 2): enables, IDA PMID:12438159; IEA; IBA
- Serpina5 (serpin family A member 5): enables, IDA PMID:16088033; IEA; ISO
- Wfdc12 (WAP four-disulfide core domain 12): enables, NAS PMID:15060002; IBA
- Serpini1 (serpin family I member 1): enables, IDA PMID:12438159; IEA; IBA; ISO
- Serpine1 (serpin family E member 1): enables, IDA PMID:9316343; IEA; IBA; ISO
- Serpinf2 (serpin family F member 2): enables, IDA PMID:6438828; IEA; ISO
- Serping1 (serpin family G member 1): enables, IEA; ISS; IBA; ISO
- Serpind1 (serpin family D member 1): enables, TAS PMID:8286422; IEA; IBA
- Serpina1 (serpin family A member 1): enables, IDA PMID:19240864; IEA; IBA; ISO
- Spink4 (serine peptidase inhibitor, Kazal type 4): enables, TAS PMID:15060002; IEA
- Serpinc1 (serpin family C member 1): enables, IDA PMID:7362830; IEA
- Spink1 (serine peptidase inhibitor, Kazal type 1): enables, IDA PMID:12771515; ISO
- Serpine2 (serpin family E member 2): enables, IDA PMID:19167525; TAS PMID:3427015; IEA; IBA; 1 more
- Serpinf1 (serpin family F member 1): enables, TAS PMID:15616035; IEA

Genes annotated directly: enables, IEA (43):
Col28a1 Col6a3 Col7a1 Crim1 ENSRNOG00000063574 ENSRNOG00000067520 Eppin Fstl4 Fstl5 Igfbp7 Igfbpl1 Itih1 Itih2 Itih3 Itih5 Itih6 Kazald1 LOC102547035 Papln Reck RGD1559536 Serpina3a Serpinb3 Slco5a1 Slco6b1
Slco6c1 Slco6d1 Smoc1 Smoc2 Spink10 Spink1l Spink2 Spink8 Spint4 Spint5p Spock2 Spock3 Tmeff2 Wfdc6a Wfdc6b Wfdc8 Wfikkn1 Wfikkn2

Genes annotated directly: enables, IBA (11):
Spink14, Wfdc9, Wfdc16, Spink7, Wfdc3, Mansc4, Wfdc10a, Wap, Wfdc5, Wfdc21, Wfdc18

Genes annotated directly: enables, IEA; IBA; ISO (5):
Serpina9 Spink6 Serpinb12 Spint2 Serpinb1a

Genes annotated directly: enables, IEA; IBA (31):
- Agt (angiotensinogen)
- Serpina10 (serpin family A member 10)
- Serpina11 (serpin family A member 11)
- Serpina12 (serpin family A member 12)
- Serpina16 (serine (or cysteine) peptidase inhibitor, clade A (alpha-1 antiproteinase, antitrypsin), member 16)
- Serpina1f (serpin family A member 1F)
- Serpina1fl2 (serpin family A member 1F like 2)
- Serpina3c (serine (or cysteine) proteinase inhibitor, clade A, member 3C)
- Serpina3j (serine (or cysteine) peptidase inhibitor, clade A (alpha-1 antiproteinase, antitrypsin), member 3J)
- Serpina3l (serine (or cysteine) peptidase inhibitor, clade A, member 3L)
- Serpina3m (serpin family A member 3M)
- Serpina3n (serpin family A member 3N)
- Serpina4 (serpin family A member 4)
- Serpina6 (serpin family A member 6)
- Serpina7 (serpin family A member 7)
- Serpinb10 (serpin family B member 10)
- Serpinb11 (serpin family B member 11)
- Serpinb1b (serine (or cysteine) peptidase inhibitor, clade B, member 1b)
- Serpinb2 (serpin family B member 2)
- Serpinb5 (serpin family B member 5)
- Serpinb6b (serine (or cysteine) peptidase inhibitor, clade B, member 6b)
- Serpinb6e (serine (or cysteine) peptidase inhibitor, clade B, member 6e)
- Serpinb6el1 (serine (or cysteine) peptidase inhibitor, clade B, member 6e like 1)
- Serpinb7 (serpin family B member 7)
- Serpinb9b (serine (or cysteine) peptidase inhibitor, clade B, member 9b)
- Serpinb9d (serine (or cysteine) peptidase inhibitor, clade B, member 9d)
- Serpine3 (serpin family E member 3)
- Serpinh1 (serpin family H member 1)
- Spint3 (serine peptidase inhibitor, Kunitz type, 3)
- Tfpi (tissue factor pathway inhibitor)
- Tfpi2 (tissue factor pathway inhibitor 2)

Genes annotated directly: enables, IEA; ISO (7):
- Serpinb8 (serpin family B member 8)
- App (amyloid beta precursor protein)
- Serpinb6a (serpin family B member 6A)
- Spink9 (serine peptidase inhibitor, Kazal type 9)
- Aplp2 (amyloid beta precursor like protein 2)
- Serpinb9 (serpin family B member 9)
- Serpinb3a (serpin family B member 3A)

Genes annotated directly: enables, IBA; ISO (4):
- Hrg (histidine-rich glycoprotein)
- Hrgl1 (histidine-rich glycoprotein like 1)
- Pcsk1n (proprotein convertase subtilisin/kexin type 1 inhibitor)
- Wfdc2 (WAP four-disulfide core domain 2)

Genes annotated directly: enables, ISO (4):
- Anxa2 (annexin A2)
- Furin (furin (paired basic amino acid cleaving enzyme))
- Slpi (secretory leukocyte peptidase inhibitor)
- A2m (alpha-2-macroglobulin)

Shown not to apply (1):
- Serpinb13 (serpin family B member 13): enables, ISO
